Gene set: CBX3 (part 4 of 4)
Species: Homo sapiens
Database: Harmonizome dataset ENCODE Transcription Factor Targets
Description: chromobox homolog 3. At the nuclear envelope, the nuclear lamina and heterochromatin are adjacent to the inner nuclear membrane. The protein encoded by this gene binds DNA and is a component of heterochromatin. This protein also can bind lamin B receptor, an integral membrane protein found in the inner nuclear membrane. The dual binding functions of the encoded protein may explain the association of heterochromatin with the inner nuclear membrane. This protein binds histone H3 tails methylated at Lys-9 sites. This protein is also recruited to sites of ultraviolet-induced DNA damage and double-strand breaks. Two transcript variants encoding the same protein but differing in the 5' UTR, have been found for this gene.[provided by RefSeq, Mar 2011] (NCBI Entrez Gene Database, 11335)
Link: http://www.ncbi.nlm.nih.gov/gene/11335
Set type: transcription factor
Association: target gene-transcription factor associations by binding of transcription factor near transcription start site of gene
Measurement: transcription factor DNA-binding by ChIP-seq

Genes, continued:
POLR3A, THOP1, IGSF22, PCDHGA8, TBCD, ESF1, MISO1, OCIAD1, CDH2, ARMC10, MIR4784, NT5DC2, HERC5, TEX38, INMT-MINDY4, PRKAR1B, EXOSC3, PDLIM4, SLC9C2, RPL12, TCF7, EEF1D, ADPRS, SLC29A1, TAF8,
RPS17, ATP8B2, SNORD116-8, HDAC3, CNPPD1, NKTR, TRAPPC10, SDHAF1, EFTUD2, CDCA2, TRAPPC1, TADA3, NFATC2IP, E2F1, RBBP4, ROGDI, KDM6B, MIR3650, AP2M1, TRMT13, DORIP1, PHF20L1, LGI4, RNF5P1, IKBKG,
LYAR, DCAF13, UBE2E2, TLR3, AFAP1-AS1, CITED4, APOA1, B3GALNT2, MTFR2, LONP2, ELP5, KCNK1, CCNJ, S100A16, UBXN11, CCT6A3P, MAN2A2, TMEM234, IST1, MYPN, QPRT, IFT25, LATS1, FBXL18, MDN1,
OXSM, RPGR, MAST2, SGPP1, G6PC3, HCN1, LINC00324, TBC1D15, JMY, NPEPPS, CFDP1, PA2G4P4, BLOC1S6, DEAF1, EEF1E1, LEPR, MIR4479, ID1, LOC100130417, TESMIN, RDM1, TMEM25, RBM8A, ROM1, PNKP,
SETD1A, OR4C15, HPCA, SPG7, ALG1, MRAP2, SREBF1, AGAP3, FAM229B, PTP4A3, SYN1, KLHDC8B, HAS2, SNORD49B, DCUN1D4, SRCIN1, SNORD24, SSR2, CAMLG, FHIP2B, ASNSD1, TCF25, MIR4518, CYB5D2, SRL,
LINC02817, AMMECR1L, UBE2J2, POP7, NUDT1, UBE2D4, SHLD1, SNAR-H, MIR4736, SLC25A25, MRPS17, FOSL1, KRTAP20-4, C3orf38, TEAD2, DRAP1, ST7-OT4, THUMPD3, TRIM46, SRSF11, MAGEA8, UBXN2B, RILP, H2BC3, C9orf78,
BDNF-AS, KLF10, CXXC5, TCF12, PIP4K2C, INVS, MEGF8, SPNS1, PRR7, ATP5F1B, DAG1, INPP5B, FAM138B, FUT2BP, MAX, GOLGA8B, SLC68A1, ST6GALNAC6, TXNDC17, AZIN2, TRMT1L, PABPC4L, GUCA1B, RBM19, STIM2,
ITGB2, SLC45A2, RCE1, PSME1, C19orf33, RNF182, PSPH, HAX1, LRR1, PLAAT2, KLHL12, GAR1, FTSJ3, LOC100128076, C9orf72, CBS, CREM, RPS6KA4, RTKN, MAST3, CWC27, NACA, STRADA, TMCO1, LRIF1,
COG8, CCT8, RPL10A, ACTR3C, BSDC1, ST20, RING1, DIP2A, FANCL, FGFR4, CDKN1C, FZR1, B3GLCT, HSPA4, FRK, TPD52L1, EXT1, RUNX3, NOTCH2, MBLAC1, ENDOD1, MRPL30, ASB3, YWHAH-AS1, ANKRD45,
PCMTD2, TRIB3, TRMT10B, NBPF15, RNF114, SETDB1, ACBD3, CYB561A3, ANKRD49, TRIL, PAF1, NUP205, BNIP1, VSIR, UBXN2A, SLC16A13, MIX23, MED8, BORCS5, MCRS1, LPIN2, FNDC4, NFAT5, TMTC3, TRIQK,
EDF1, TMEM120A, RTN2, RGS9, ST6GALNAC4, TMEM64, KCNAB2, CREBL2, DSG2, FAM24A, KPNA2, GRAMD1A, SMC4, SNORD99, STRAP, TESPA1, NDUFAB1, BCAR3, TSN, CARINH, FAM124B, OSBPL8, MRPL20, HNRNPD, POLR2I,
EPHB6, RHOA, C19orf44, TOR1B, EIF2AK3, FTSJ1, CKLF, SPESP1, ANKRD24, MRPL13, ITPR3, PKNOX1, DLX4, PINX1, EEPD1, LPGAT1, PFDN5, TVP23B, SMARCD1, EPB41L4A-AS1, TP53I13, FTL, GJD4, SLC27A1, ARFGAP2,
DCBLD1, FNIP2, MRPS11, RIMBP3B, ARL2, TAS1R3, CCDC144A, CTNND1, TMEM223, GCM2, ADCY6, FLNA, B3GAT2, NETO2, LCA5, ITGA2B, CYP2R1, LMBRD2, MTCL2, NUFIP1, TONSL, TP53I3, SDF4, SRMS, SNRPE,
THBS3, RHAG, POLE2, C9orf85, PMS2P1, MAP3K5, SNORD49A, FIBCD1, LOC100129316, ARL2BP, C18orf63, BRK1, TOLLIP, PEX5, AP3S1, MAP2, CSF3, RPS10-NUDT3, KLRC1, SNAI3, LOC654342, ATG4C, JUN, DNAJC24, HMGCS1,
AKAP10, PAFAH1B3, DOLK, AZGP1P1, LSM14A, LOC727710, TPRN, CASZ1, NRN1, HIC2, SERPINH1, MYL6B, GRIK1, C15orf61, LENEP, TMEM123, CD70, IQCH, DDX1, ALG10, DCP1B, SMCO4, KDM3B, METTL5, ZNF875,
INTU, GOSR2, CASP6, ORC6, RPRM, BRWD3, C8orf33, LYRM4, H2BC20P, STING1, MRPL22, SEC62, APOBR, KLK13, KIAA1143, NCOR1, KIF11, CCT3, CEP126, RCOR2, HSF5, RBM10, ANTKMT, SNORD48, R3HDM1,
OR51F2, ECSIT, SNORA16A, CPSF1, FAM241B, RBM20, KRTAP19-6, ARNT, MIR4522, LONRF3, TPRA1, PCDH15, PDHB, CEP83, PRPF31, DIS3L2, MIR663B, LOC100289230, CEPT1, TLCD3B, LPIN3, LOC389906, TBC1D25, CFAP36, SEC63,
MAGEH1, HPRT1, HARS1, ARPP19, NLRP6, RHOT2, HBP1, ODF2, LIMS3-LOC440895, SLC25A46, RTEL1, PJA2, DUSP10, DDX28, TIGD3, SLC25A23, SEPTIN14P20, SNHG12, TUBB4B, TASOR, TCN2, RPSA, GSK3B, SNORD36A, HADHA,
FHOD1, ADH5, IL18, SLC29A2, NAE1, NCOA6, BBS4, SLC35B1, SWSAP1, TIMCC, POLQ, CMKLR1, MFAP1, RPL29, C8orf58, DCAF12L2, ELF3, APOL2, SMG8, PARD6B, TMEM203, HDAC1, GAREM2, ELANE, LINC00304,
SERTAD3, S100PBP, THOC2, ARPC1B, TFAP4, SLITRK3, PEX26, GAL3ST4, CACTIN-AS1, EFHB, RAB10, MKKS, PLLP, HSDL2, NOP58, MIOX, CENPP, ANKRD20A11P, RESF1, BSPRY, OR2F2, RAB1B, SLC10A3, HFM1, SLC35G1,
ANKS1A, TYK2, LOC100507377, PEX11B, PEX11G, MINDY2, TMEM214, GAMT, TLE3, TMEM255A, EXOC1, U2AF1, EN2, CD58, CKB, GABPB1, ANKRD13C-DT, ATP6V0E2, KCNE5, CLTA, SNRPD3, PHLDB1, NSG2, FAM218A, TBL1XR1,
PDCD11, TMEM268, CIRBP, MT1DP, CRKL, S100A4, SURF4, PAGE2B, PLCG1, LANCL1, PREP, CADM2, ARHGEF12, LIN52, ERMARD, EGLN3, EPG5, SNAPC4, MAPK6, ATP5PD, P4HTM, ADGRG6, NDUFAF2, IL10RB, BLVRB,
SHOC2, FBXO22, DYSF, RGPD6, TTC5, DYRK1B, PSTPIP2, DCAF12, CENPH, BACC1, MKNK2, NACC1, PRIM1, DYNLRB1, LINC01816, H4C11, HIF1A, ANKRD28, ARHGAP1, POLR3K, RASA4, MAGEA6, METAP1D, SLC25A32, ABCC13,
LDHB, LMCD1, KPNA6, AK1, COX10, OS9, HECTD4, SLC12A9, PTCD3, ARHGAP22, BMS1P1, ENTPD3, CCDC9, KLHL24, NDUFS7, IQSEC3, MRTFB, PRR13, AURKC, RPS27L, SLC35A1, MYO19, GLUD1, HSPBAP1, FRG1,
DYNLT2B, CAPN1, MIR2278, GATAD1, LOC154761, TRMT1, CALU, KRTAP6-3, PRDX2, EXO1, NCF1C, HSPE1, FUOM, SPCS1, MIR199A1, PCID2, RPL35A, GATAD2B, PRPF38B, CBX5, KICS2, CCDC15, PCDHB7, RBPJ, TSNAXIP1,
STARD4, HSD17B7P2, DPAGT1, C2CD3, MPO, NPTXR, PRELID3A, FAF1, CTH, SNORD12C, PASK, GTPBP3, GPR101, SPC25, STEAP1, OTUD1, SEPTIN7P9, FBN2, SNORA9, KEL, NARS1, ACD, MEN1, CDK13, TBC1D2,
POLH, SERINC3, PLXDC1, POLK, EXOSC10, CDIN1, EPDR1, NSFL1C, PACRG, TBC1D20, PSMD13, LOC151174, TFDP2, NDUFC1, FAXDC2, CENPBD1P, NDUFV1, MIR3687-1, MIF, ARB2A, SEMA6A, TMEM200C, MAGIX, MTMR4, SPRTN,
SDF2, RBM6, LOC100630923, CCDC152, HSPA5, PLD3, FZD4, PPP1R21, SNAR-C1, SNHG15, MORF4L1, MARVELD1, INSR, DNM2, TPH2, RHPN1-AS1, OSGEPL1, CFAP90, CREB3L4, HIBADH, RAD51AP2, RNF187, MIDN, SH3BP5L, EPB41,
CCDC126, SPTLC2, BTBD18, MZT1, GOLGB1, DDX27, POLE, SGSM2, TBC1D14, TRIM59, CTBP1-DT, ARSB, TPST1, BAZ1A, CFAP107, DNAJB6, TUBE1, SMIM20, HPCAL1, EGFEM1P, C9orf40, SH3GLB1, SLC52A2, PSTK, TGFBR1,
RANGAP1, RAB4A, DOC2GP, MBD6, GDPGP1, CENPB, DTWD1, KDM1B, TCAF1, SLC5A5, TACC2, OIP5, NME4, IQSEC1, CASP9, MPI, RPL31, LASP1, DIXDC1, SLC8A2, SF3B3, ARMCX5, GEMIN7, GBX2, LBX2,
INKA2, BMX, BZW1, CCT2, ARHGEF2, CMA1, PLD6, ADAR, RAB18, MYBL1, TMED1, ABI1, CP, LOC653486, LOC388553, LOC284578, CSRP1, OR14A16, SV2B, MIR639, ADIPOR2, NLRP2, MOV10, SEPTIN1, PPP6C,
TTI1, SH3GL1, SHF, LOC391322, CHMP3, LOC100505795, CDNF, BMP8A, B4GALT6, GTF2B, TMX2-CTNND1, HPD, MAGEC2, TMEM43, TDG, BCL6, FUBP3, TUBD1, MKLN1, MIR326, CPXM1, H2AC21, REL, SMS, MAPK8IP3,
PNPLA8, TARS2, DDB2, PCDHA8, MIR182, DAZAP1, FAM117A, PDPK1, PXMP4, AIDA, OR52B6, TFRC, RPUSD1, CDK16, MTDH, UBE4A, ELP4, C22orf46P, PGAP2, RWDD1, SCARNA27, LRBA, MPZL3, KBTBD4, OTUD6B,
AP1B1, CDC34, GMNN, TMEM9, NAMPT, IL6, E2F8, TAF1, LHPP, SNAR-C4, BEND3, LOC285484, ARHGAP19, ADRA2B, PCDHGA3, MIR423, F11R, TTC19, LRRC8E, SIK3, EIF3H, RGS16, SPATA21, PCNX1, ASB6,
MIR4683, POM121, BBIP1, CATSPER2P1, PPIL4, POC1B-GALNT4, PIDD1, MRPL48, ACTR10, LRRC25, RRP36, IKZF4, RHOU, CRYBB2P1, PPIA, NUF2, GFPT1, DDX52, LRRC34, CEACAM8, ANXA3, RPL36, CYBA, NSD1, SLC35D1,
CAMK2N2, TRAF7, ABCA15P, TSPYL6, LINC01587, ODAD3, PGPEP1, GATD1, KIF20A, SSX3, SEM1, MYL12A, BBS10, PLSCR2, SLC7A5, SNORD114-26, NDUFS4, C4orf36, SYTL3, CAAP1, POU4F3, STAT1, EVI5, ARGFXP2, GNPNAT1,
DIABLO, ATP11B, CXorf58, LSMEM1, NHLRC4, ABHD2, NDE1, ARIH2OS, NSDHL, MBD4, GPHN, RAD18, MIR143, LRRC23, GALNT11, MAPT, RHCE, HRAS, CNOT9, DYNC1LI1, PPP1R14C, NOTCH1, H2BC11, POM121C, TNRC6B,
LRRC27, DBX1, ADAMTS10, HCST, FER, LOC100505549, DTX2, NR2C2AP, TRAF3, PLEKHM1P1, ACTRT3, TPCN1, H4C5, BOP1, CCND2, PHF11, GAREM1, GNG3, DHX29, KARS1, ANKHD1-EIF4EBP3, APEX2, MRPS31, JRKL, HDHD3,
DPY19L2P3, E2F2, MAST1, MAGOHB, CLDN12, TMEM39A, KIAA0040, ERLIN2, ADISSP, ATAD2B, QTRT2, TTC39A, UBAP2, CBX3P2, PRPF19, IQUB, DHDH, ASAH1, GAS2L1, PSMC4, RPS6KA5, EAF2, OGDHL, CLEC16A, AUNIP,
SEC24C, LRRC20, ABCB7, LOC100133091, TEX261, SERINC4, ANKRD26, RBM34, IL13RA1, HPCAL4, ZBED11, KLHDC3, SLC2A13, KRTAP19-7, MIR1224, HMGCR, RPL24, FAM27B, THEM4, PLXNA3, MTA2, STXBP4, ABHD13, GAGE12C, DCXR,
SEC16A, TGOLN2, BRINP3, NCKAP1L, ADGRE2, AKR1E2, ALG3, CCNI, HTRA2, SAGE1, STK26, LOC100287042, RPS19, FBXO6, C2CD2, RUFY2, CMTR2, LRRFIP2, FAM162A, NDUFAF4, ANP32E, RPAP1, MIR17, SRRD, ADIPOQ,
LRTOMT, TMEM40, HPF1, EME1, RPL22L1, STARD10, TMUB1, H1-4, DYNLT4, KDF1, MIR4453HG, HABP4, RAVER1, SMCHD1, RHOT1, SPRED1, ACSL6, ALOXE3, PITX3, RAD21, GOLIM4, ACSM3, RPL34, ERLIN1, FAM138E,
KLKP1, ARHGAP19-SLIT1, DDX46, TEX11, NIFK, C17orf58, ANKRD13D, CAD, SHARPIN, PDP2, NUDT4, MIR20A, MAFA, AAK1, GPR153, KDM2B, LUC7L, NHP2, TBCK, BOD1, RNFT1, AP5S1, GIPR, PABPN1, MANBA,
TET2, SYP, EFNA1, CCDC191, DCAF16, RNF38, CHAC2, MAFG, RB1CC1, HTT, SNORD42B, KDSR, UBN2, PPIF, BBS1, HADHB, DNAI7, PRAMEF12, FUT4, SRSF8, RGL1, MIR30B, SF3B4, GNB4, INTS15,
SUGP1, PLEKHA3, NENF, LAGE3, STK17A, MDK, ATP6V0A1, EPS15L1, CHKB-CPT1B, ACAP3, INSIG2, MBOAT7, PARP2, SETMAR, SLC37A3, H2BC17, TMA7, CYGB, GXYLT2, IL17C, BTBD1, GOT1, DENND4B, GPATCH2L, MRPS16,
METTL2B, KIF19, LIN28A, ARHGEF10, EXOSC5, HES4, TENT5A, PIP4K2B, MIR33B, SVBP, ECHDC1, MIR4710, KLHDC2, TEFM, NDUFB11, SRRM2, ANP32A, NDUFS6, TMC8, ANKRD27, IL31RA, NEK11, KDM4C, ARF3, EIPR1,
RND1, DUSP7, AQP3, BPNT1, PDLIM1, NDFIP1, MIR4426, ISCU, LOC100506844, RAB2B, H2BC12, C11orf58, AREL1, BAG3, RHD, SMPDL3B, RHOB, GLB1L2, HAT1, POMK, SRRM3, RPL5, GRM7, FABP3, MRPL1,
LOC100507346, TRAPPC2, PLP2, BST2, INTS4, DOCK7, APLP2, STPG1, RNF111, PBX3, NPAS4, PITPNM1, SUSD6, CEBPD, FAM27C, DIAPH1, SNAR-I, MRRF, THBD, PSMG2, AURKB, ST20-MTHFS, TMEM39B, RRAGA, RNF151,
RMI1, FTO, SFT2D2, UQCC6, RNF141, FAM138A, CNR2, PPT1, GNPDA2, AKAP1, KATNIP, RBBP6, RPUSD4, NOD1, TSR1, ATPAF1, RBMXL3, SCAND2P, PLCD3, COX4I1, NOL10, DDX6, NBPF3, GABARAP, CUL5,
RALGAPB, LCN2, TRAPPC8, TXNDC5, PYCARD, PCDH8, LAS1L, TMX3, NEIL3, COG4, MIR32, COL1A2, EEF1B2, BORCS7-ASMT, SPTY2D1, TPR, ASPHD1, RIOK1, AIMP2, PPP3CC, BRD3OS, ANKRD54, EML4, ATP6V1G1, HADH,
LRP10, SPECC1, ROCK2, IBTK, RPL27, SHMT2, SPICE1, C1RL-AS1, SLC25A12, OR2V2, EIF5B, GLYR1, GTF2H2C_2, NHERF1, PIGW, ABCF3, SRBD1, TCEAL8, MIR3155B, NCBP2, NRARP, AVPR2, SMYD5, HSP90AB1, KNL1,
CISD1, SRP68, SHISA7, NFS1, LOC100506207, CCDC167, TRABD, IPO13, NUP43, DENND6B, INPP5K, CTSF, SUV39H2, GORAB, DOCK8-AS1, PPM1H, SBNO2, SRA1, GANAB, H2BC14, RALB, SNORA50C, CD164, COMMD10, EXOSC4,
SNAR-A2, RPL36AL, NEDD8, S100A10, MICOS13, CCDC34, STIP1, FH, MIR4754, PON2, SLC8B1, ATOX1, SLC25A40, ADCK5, FBRSL1, CAPRIN2, LPCAT1, THAP6, MIR3939, SAMD8, P2RY1, GGA3, DNAJC12, EPM2A, MARCHF2,
SON, PRPF38A, PYGO2, NME1, KXD1, EBF4, RPRD1A, SDHC, GHRL, NELFB, ISLR2, C14orf39, KCNC4, POLA2, PAFAH2, RNF32, CREB3L2, ENO1-AS1, STMN1, SETD1B, PEX1, BMP6, UBE2L6, SECTM1, AIM2,
HOXD12, STAG2, FLYWCH1, LRRC40, ALKBH3, ELP3, TUBA1B, NSUN6, LOC339807, SULT6B1, DHRS7, ASPM, MYBPHL, PRRC1, PNPLA6, HECA, PDE12, MIR1226, HEXB, PPID, ALPL, SENP7, TNFRSF10A-DT, BCAT2, MIR130B,
EEF1AKMT3, PPP2R2A, PDAP1, CYB5B, ADAMTSL5, NINJ1, PARP3, SEC22C, MON2, SERINC5, LOC100335030, PRKRIP1, FKBP8, CLUH, ASPSCR1, CAPNS1, MIR148A, SIRAL2, BCR, CCDC88A, GYPA, PA2G4, SEPT5-GP1BB, ANKRD20A3P, FRRS1L,
CR2, IL20RB, GNPTG, CSPP1, POP5, SNORA20, CDC123, MIR548F4, RAD1, EIF4A2, STARD3NL, HOXB4, SCLY, DOCK11, HIBCH, SOAT1, MIR4435-1, PRCP, UBR7, MIR615, MAN1B1, APOC4, PAICS, SNORA7A, GYS1,
OSBPL5, DYNLT5, MYO1C, TRIM35, NPAS1, C6orf89, LAX1, ABHD17A, DNA2, PSMD4, JAK2, PNN, TJP3, ATIC, RFX5, DPP3, AGAP1, MSN, CEP120, H2BC1, RNF40, CCDC136, STX10, GLB1, LMO4,
GLB1L, ACTL6B, GOLGA1, SP9, ASF1A, NR2C2, AIFM2, MIR4713, ANXA7, FKBP15, SNORA80B, LOC643441, NUP62CL, RIPOR3, PTMA, NRF1, SAV1, OR2L3, LINC01555, MIR4503, AAMP, CYP4V2, CAPN10, NR6A1, LSM4,
PRKAR2B, TRIO, DNAJC21, LAT2, MLXIP, ALDH4A1, SMARCD2, MIR3610, COX14, SHOX2, LRRC4C, ALG2, CTNNBIP1, RAD21L1, CD8A, GMPR, PFN4, MKRN3, IPO8, RAET1G, CGGBP1, CLASP2, OR11H6, BOD1L1, TRADD,
RAB39A, HDHD5-AS1, ACER2, SARNP, TSEN54, MORN4, CCNT2, IFRD2, MIR4687, PHIP, NFKBIA, KRTCAP2, DUSP5, CDRT15P3, CCSAP, MIR2861, LOC100126784, PSEN2, NXNL1, KIF22, STOML1, ACVR1B, KIZ, KIAA0753, MMADHC,
EBI3, LOC728743, SGO1, CGRRF1, TLR5, EP300, DDX11, APTX, NUMBL, DERL2, TUBGCP4, TBC1D32, ARV1, MESP2, TM9SF1, PNRC1, AIG1, UBR1, TMEM37, TSLIG3A, PPP1R12C, ELL2, CHCHD7, B3GNT4, SLC31A1,
ESPN, RBBP5, SNORD29, FUCA2, CDKL3, LOC646626, SLC6A5, DDIAS, SLC25A21, KAT5, SYCE2, OCEL1, TPP2, FAM76A, PRSS22, PSMA3-AS1, SACK1F, ATP1A1, METTL14, NSUN5P1, HNRNPA1L2, CSAD, HOMEZ, APP, MCF2L2,
MIR3917, SMIM12, DPM2, ELP6, SNAPC3, NOTUM, PPP4C, SEPTIN11, TMEM129, SENP5, SPATA2L, HNRNPR, FANCD2, FBXL19-AS1, ATXN2, GDF15, TOR3A, H2BC10, CEP104, KAT2B, TMED7, RAB8B, FAM225A, FAM89B, LOC285074,
CLK1, DENND5A, FKBP7, PTGS1, CAMKMT, CT45A2, NUDT19, TTC13, H3P6, LOC100133286, LRRC24, RC3H2, TEN1-CDK3, SNORD77, ANAPC11, DSCR10, LOC100128361, PARN, TJP1, HNRNPUL2, ANAPC7, DCPS, RPS12, CACNA1B, MIR1914,
ALKAL2, BAK1, LDLRAP1, GGCX, MMS19, HERC2P3, TTLL10, SOS1, TRIM23, MYG1, NGLY1, SAE1, TMEM248, FOXP3, PEX16, LRRC49, KCNA3, CARMIL3, CDK5RAP2, PNPO, NDOR1, HAR1B, ANKRD36, LOC100507557, CCDC74B,
ACTR5, TMPRSS11F, MIR4757, SSR4P1, BCAS2, BTG1, LCP1, CSNK1A1, TELO2, DUS4L, COQ6, SART1, MTRR, DNTTIP2, TMEM60, CHCT1, PRKAA1, ATP5MC2, FPGS, EXOSC6, PNPLA2, ATP2A1, TSR2, CLPB, TPST2,
TAF10, SCAND1, ADAMTSL4, BLOC1S4, CCDC88B, QTGAL, LSS, PMPCA, ADGRV1, CTSH, TNKS2, SUPV3L1, JOSD2, SLC25A43, RMND1, HSD17B12, ASAH2B, MAGT1, CFD, REDIC1, SLC20A2, VCF2, LINC03040, DCTN2, LHX2,
UBE2F, OTUD5, FAM185A, EPC2, CDC25A, PTHLH, POFUT3, CC2D2B, ARHGDIA, TSPAN14, LOC644961, BUB1, CPA1, SLC35E2B, SSU72, TCEA3, DEUP1, ANKRD34C, BRF1, GRIK4, PPP1CB, DONSON, UBXN7, EEF1A2, MMP19,
H3C7, UBXN4, SP4, SRP14, GOPC, SARS2, FOSL2, MRGPRE, RDH10, HOXC5, BICDL3P, SPACA5, PARL, IFI35, LOC100132356, LYST, SNORA61, SMYD2, MRPS23, FOXA3, ANKRD62P1-PARP4P3, SLC30A6, SLC25A39, MRPL17, MDC1,
FAR1, CHMP2A, MIR153-1, CHTOP, FIGLA, SQLE, ADAMTS6, CCT4, MIR3615, PPRC1, AP2A2, MTMR10, PFKFB3, MIR3678, RAPGEF6, BEX4, HNRNPLL, RNPS1, EGR1, PAK1IP1, REXO1, KLHDC1, MCEE, DCPH1, SCAF4,
EEF2KMT, HERC6, TMEM63B, RPL11, TENT5D, RNF10, OR8U1, MPC2, PRMT9, CCNE2, SULT1A3, MAPK8IP1, DSC2, SLU7, PTCD2, TUBB6, SURF6, SFI1, KLHL40, MIR1284, PEAR1, NCEH1, NUP35, ARX, UBN1,
KYAT3, CFLAR, CSKMT, ACAP2, HDAC11, DNAAF19, HMGB1, CCDC146, BCAS3, GABBR2, PRPH2, SIVA1, DPF2, MIR3187, CCDC77, LOC100630918, LINC00272, TXNRD3, IKZF5, CCDC144BP, GNPAT, LRPAP1, RBMX, TSEN15, KRTAP10-6,
MGC2889, GOLGA7, SLC35F3, SHOC1, EFCAB11, EID1, LOC100131564, RMRP, ANKRD50, H4C2, MIR1538, HOXC10, SLC35F2, ST3GAL5, TMEM121, H3C14, BCL7C, TIMM10B, HSF4, CPNE5, TMEM121B, LZTS3, GET3, TMEM150B, HACE1,
MRPL35, ETFA, AP1S2, BHLHE40, CRY2, AMPD2, CARHSP1, DHRS11, KCNK12, OR5B21, TSC22D2, CDC16, DERL3, MSANTD2, MZF1, FSIP1, PMM1, RDH13, VPS35L, ANKRD63, SIRT2, ALG8, APOBEC3B, CREB3, FBXL6,
FAM53A, NAA25, KCNB1, FAIM, TERB2, MPP3, LTO1, TOMM6, HSBP1, GLG1, SLC35B2, H3C10, TOE1, TRPC4AP, FTH1, CCDC112, PDZD9, AATF, MRS2, CABLES2, KDELR2, CARD8, MIR758, MRS2P2, SNPH,
GHSR, ENDOG, MIR410, RALBP1, SH3GL3, PCSK6, MTERF4, ABCC1, STYXL1, POU3F1, KLC3, DKKL1, DDIT3, CHRD, CAMSAP2, SCARB1, UBQLN1, ADAT2, SLTM, RICTOR, PLPBP, TRIB1, TSR3, SUOX, CBX6,
ETV4, NME1-NME2, ARL6IP6, MTG1, MIRLET7I, TNFRSF18, EFCAB10, TOGARAM1, PPP2R1B, MTRES1, MAP4, THPO, PCOLCE, ODAD1, ADCK1, HEATR5B, XTBD1, DDX24, SHFL, CDC20B, FOXL2, SCUBE2, AUH, PPBPP2, PRPH,
RCCD1, LOC100268168, PODXL2, LOC728084, IGSF8, APC2, FBXL5, POLG, APBB2, TAF9, OPRM1, STAU1, ADAM17, LOC100507250, CIMAP1C, CDHR1, ATP6V1H, C19orf73, EGFL7, GRB10, SNORA17A, SCARNA2, DGCR6L, HAGHL, UBE2Q2,
GLS2, GOLPH3, ERCC6L2, UBE2E3, PTPN11, BAIAP2L1, LRRC56, ADAMTS7, FRZB, TRMT6, TRAPPC6A, TCP11L2, PCDHA3, GGT7, BIRC2, PPIL6, H4C3, SLC71A2, RELL2, GATA3, RPN2, P4HB, NAPG, MOB3C, PAXBP1,
PRR23C, CENPU, HYOU1, SLC22A5, DDX49, POLR2A, PPHLN1, ITPR2, RAB36, HINFP, TNFRSF10B, LETM1, LOC643770, CARD8-AS1, THADA, RPL8, HSF2, TSPYL1, BRD10, SGTA, HELZ, MIR4716, FASTKD4, UBQLN3, PRKDC,
H3C12, ANKHD1, COL8A2, SDHAP2, ICAM1, EXD1, DTX4, ERP44, HSD17B4, LRCH4, POGLUT2, TMEM245, ACTG1, SEC22B, SAP130, STX16, EIF1AX, CENPF, PEX2, TP53TG3B, OR4F29, HMGN4, CARF, SDR39U1, CENPA,
MLH1, NCAM2, NCSTN, FAM168B, TMEM67, RMND5B, OMA1, RPS27A, CDC42BPG, TERC, SNORD35A, NDUFB5, GPR135, SNRPG, SUMO2, FHIP1A, KIAA1549, SENP6, SOX4, EFHC1, CDKAL1, SV2A, L3MBTL1, LOC100507194, RAB43,
LTBR, RBM23, MAFG-AS1, CCDC85C, GALC, RWDD2A, THUMPD2, FAM219B, GLO1, LOC100507634, CLEC11A, ANO6, RPL23, NXT1, PIK3C3, TUSC3, SNU13, MSTO1, ATAD3A, NDUFAF8, SLC25A42, SPACA3, NPDC1, PROB1, MLLT10,
DMRTB1, TEAD3, SLC31A2, PNRC2, HBA2, RASGEF1C, HDLBP, EXOSC9, DUSP22, CEP44, REXO4, BPTF, RXYLT1, INO80D, PIGB, SAMD4A, COX15, LOC374443, DCAF4L2, GDF11, NCR3LG1, ACIN1, MICAL2, STAG1, UCA1,
MIR99B, PTBP2, BTN3A2, SOCS2, B4GALT7, PBLD, PPP4R1, TMED3, GSPT2, LIN54, SPTAN1, ACVR1, DSE, CASP8, PPP4R3B, RGS19, MEAF6, TNFSF12, BAIAP2, TKTL1, CNOT2, DTD1, CT45A3, PSMC2, MIR570,
MISP, PHYH, CLTCL1, ARFIP1, FERMT3, ADAMTSL3, ALX4, EIF2AK4, SDHAF4, NELFCD, MED15, CTDNEP1, SMAD6, BRPF1, MIR622, UBL7, TSEN2, PGGT1B, FLNB, LINC00520, MIR631, TRIM54, ARMH1, BBOF1, PPP1CA,
SNAR-A3, PIP5KL1, TRIAP1, DDX41, HM13, SLC12A4, POLR2M, GPHRA, DPH1, SLC16A6, CD3D, TMEM80, CENPK, FN3KRP, MALSU1, MIR648, DNAJA3, GATD3, SH2B2, DDHD1, HOXC4, EHD4, RHOXF2, ASH2L, SLC9A5,
ARID3B, PIP5K1B, SLC35E3, RPL3, MTHFD2L, MIS12, KLF6, CLCN2, MIR4777, HLTF, EAPP, PSCA, MOSPD3, NRBP2, AP3S2, CTSC, TNRC6A, TGFB1, ATG10, GRHL1, STOM, TWSG1, NUDT7, CPNE2, RPL23AP7,
RELA, CLP1, LOC100131347, GSTA4, ASPN, PLAAT5, PCSK5, TESK2, TMOD3, ERCC6L, DNAJC1, STAP2, SUZ12P1, KAZALD1, ACBD6, NATD1, SNTG1, RAB14, CDK4, LZTFL1, MIR4688, RNF216, SAR1B, ALG13, KPNA4,
HILPDA, CARNMT1, POU2F3, GBA1LP, RUMY1, SYT8, NUDCD3, CETN3, LOC283683, CDCA7, CITED1, NEIL2, EML3, DCP2, ANKZF1, TIMM17A, FAM219A, AFDN, GTF2F2, HTATIP2, PSMB10, PSRC1, TTC27, NPHP4, MIR3147,
MAPK9, CCDC171, NECAB3, LYSMD3, LYPD6B, CLDN16, CHD8, PDCD2, OR8B8, QSOX1, MED27, PNPLA7, GSTT1, JUP, SLC19A1, CCZ1B, MYO9B, NFKBIL1, MED26, FUZ, MIS18A, PTGFRN, SPRY2, TSPYL4, SLC25A17,
ITSN2, DMXL1, SIRT4, GRPEL2, ELF4, RPH3A, GNG5, LGR4, PALM3, FAM131B, LINC02908, SOHLH2, UBAC1, STAG3L2, CATSPERE, MFN1, PPP4R2, TBC1D8, NBN, SCRIB, PTK2, PTPRN, SNORA71D, ADGRE5, SETD4,
MLXIPL, COQ7, LMNTD2, ATL2, HSPB7, RMDN1, NIF3L1, H2AC18, PDXDC2P-NPIPB14P, TAF6L, ATP7B, RORC, PHF10, SNRPF, TXNL4B, CAPN15, MANF, NCOR2, CRYBB1, SLC7A2, FARS2, MIR1207, MIR623, PRXL2B, RNF166,
EXPH5, NADK, MRPS27, TRAPPC2B, MRPL2, ADSS1, KDELR1, PLPPR3, SP140L, CASKIN1, NME6, HMMR, MAGOH, PMS2, SLC26A4, CNOT8, SPSB3, BAGE5, IPO11, CIMIP6, GRK5, ARID4A, NTSR1, ORC1, GABARAPL1,
NEK2, IL9R, DENND3, METTL6, SLC71A3P, DNAJC4, ATP5F1D, RASA2, DRC4, ODR4, TMEM18, DYM, CAST, EREG, MRPL57, HACD3, IFIT3, TAFAZZIN, TLX2, PPIL3, LOC642361, POP1, BNIP3, NT5DC3, SLC10A4,
OR9G1, EMSY, MROH6, OR9A2, C16orf95, SMIM5, DPM1, AMACR, CHAMP1, DPEP2, SERPINF1, PSMD1, BRCA1, MIR4666A, ELOVL2, NRDC, CT45A1, FAM168A, NAALADL1, PEMT, GRN, FCHO1, BBC3, SLC22A13, C1orf74,
MIR4449, HSPB1, MAN2C1, RMP64, TEX14, FBXL22, PDHX, SRD5A1, RAD51C, NUMA1, LOC730101, PECAM1, DUX4L4, PRR14L, OXNAD1, LOC389705, GLUD2, TTC4, STX3, UBE4B, CSRNP2, PDIA4, MAP3K3, NPRL2, SLC39A9,
TRIM11, SLC25A53, SMG1, NDUFA13, MC1R, GPX6, IP6K3, TBC1D5, MIGA1, IDH3A, CCDC71L, SMDT1, BIRC6, CHD2, KLHL30, SRFBP1, NUP133, CRCP, NDUFA3, HCFC1R1, HERC4, CAVIN1, SOFU1, NCBP3, COMMD2,
PACSIN1, BCOR, CENPT, TTC31, RAB12, CCDC28B, RUSC1-AS1, ENTREP3, NUDCD2, SECISBP2, STX5, CCDC142, HACL2, MTFR1L, GFOD2, CACNA1F, VMA22, SUDS3, TESC, SFTPA2, LRRK1, TRIR, NDUFAF5, SYVN1, RAB8A,
TKTL2, GUSBP10, MIR4675, CDK11A, HNRNPA2B1, SPN, KLHL28, LY6E, GTPBP4, RBM22, BRI3BP, MACROD2, MIR181C, PRSS50, ASB1, PTGER2, TMEM198B, GGH, DENR, DXO, ECHDC3, NRSN1, GLCCI1, MIR18A, CTDSPL2,
EXOC3-AS1, MIR4536-1, MBTPS2, PANK4, LARS1, RSPH6A, MBD2, PCNX3, PTRH1, IMMP2L, THG1L, ERF, MEIG1, IMPDH2, RTL1, ADAM5, HES1, ATG101, CFAP418, CHFR, DLG5, SH3GLB2, F10, F2RL3, SP3,
CEMIP2, SNORA21, MS4A6A, CTDSP1, SGMS1, ENDOV, SEL1L, SSR1, H4C1, DDX42, RCAN1, KIDINS220, TUFT1, SFSWAP, LINC00226, IL17RC, LOC100131496, IGBP1, LRP5, BLOC1S1, PRDX6, LOC643201, LINC00273, MED19, CBX1,
TXN, MIR4523, CASTOR3P, RPS6KB2, HEMK2, CCRL2, MLST8, IZUMO1, PUF60, HMGB3, AFDN-DT, HSPB2, DDX3X, RPL37, KLHL27, CLTC, RCAN3, PIAS3, COX11, BCDIN3D, INHA, FOXO3, CEP170, MAGEC3, GNA12,
BLCAP, TMEM205, MRPL58, SLC22A11, KRTAP12-2, DNAH3, RFWD3, DDX17, NUDT8, BAX, PLIN5, APLP1, PCNX4, DNAJC30, SEH1L, BBLN, DMBX1, PRPF8, CFAP221, RAP2A, HMGN1, ITGA5, B4GALT1, SUN1, ANKEF1,
PIGX, HOXB2, TRAPPC2L, TOR1A, HCN3, SEC11A, ST8SIA6, TMEM201, NAXD, RNF13, TMCO6, MED4, FGF18, DGCR6, MRPL9, TMEM208, CNOT1, UBAC2, OGA, FAM227B, SNORA60, GOLGA5, SCAI, PCDHB3, CAMK2D,
DTNBP1, LNP1, CSNK1G1, OTUD7B, FBXO31, PRKAB1, ATP5MJ, EIF2B1, FCRLA, MAGED2, CKAP5, HYKK, TIMP1, P2RX6P, SEC14L5, MARCHF9, P2RX6, RPS4X, MRNIP, KIF26B, KMT2A, OR4F16, KRT3, ZNG1B, TEX22,
SIX4, PGRMC1, GRM1, KLF3, ELAPOR1, MRPS34, AKAIN1, THOC3, GLUL, ABCB6, DMRTA2, MBNL1, TRMT61B, SPSB1, GPATCH11, CTSV, CTBP1, EDEM2, PRKCI, ANKRD22
